increased duration of protein localization to mitotic spindle pole body during anaphase
Schizosaccharomyces pombe, PomBase single-locus phenotype annotations

A cell phenotype observed in the vegetative growth phase of the life cycle in which one or more proteins is localized to the mitotic spindle pole body for a longer time than normal during anaphase of the mitotic cell cycle.

Identifier: FYPO:0005096
Synonyms: increased duration of protein localisation to mitotic spindle pole body during anaphase; increased duration of protein localization to mitotic SPB during anaphase; increased duration of protein localization to spindle pole body during anaphase during vegetative growth; increased duration of protein localization to spindle pole body during mitotic anaphase; prolonged protein localization to mitotic spindle pole body during anaphase
Parent terms: is a increased duration of protein localization to mitotic spindle pole body

Genes whose perturbation gives this phenotype (3):
- fim1 (fimbrin): fim1delta (deletion, microscopy) PMID:20705466
- nuf2 (protein Nuf2): nuf2-1 (unknown, Not assayed or wild type, microscopy) PMID:15930132
- sim4 (kinetochore protein sim4): sim4delta (deletion, microscopy) PMID:15930132
